# positive regulation of AIM2 inflammasome complex assembly (GO:0140973)

Organism: Homo sapiens
Source: miEAA, GO Annotations indirect mature

microRNAs (6):
- hsa-miR-6806-5p
- hsa-miR-335-5p
- hsa-miR-26b-5p
- hsa-miR-4709-5p
- hsa-miR-433-3p
- hsa-miR-186-5p
